Organism: Homo sapiens
Source: DisGeNET, all sources
Class: Finding

Score 0.3 or more (1):
- COL4A1 (collagen type IV alpha 1 chain)

Score 0.1 to 0.3 (19):
CENPF, DYRK1A, MT-ATP6, MT-CO1, MT-CO3, MT-CYB, MT-ND1, MT-ND2, MT-ND4, MT-ND4L, MT-ND5, MT-ND6, NDUFS2, TBX1, DGCR6, ESS2, DGCR2, ETHE1, DGCR8

Disease: Retinal vascular tortuosity
UMLS: C1860475
